# RRAGA

Organism: Homo sapiens
Source: miEAA, miRTarBase mature

microRNAs (2):
- hsa-miR-155-5p
- hsa-miR-34a-5p
